Organism: Homo sapiens
Source: miEAA, GO Annotations indirect mature

microRNAs (72):
- hsa-miR-1182
- hsa-miR-1208
- hsa-miR-124-3p
- hsa-miR-1249-5p
- hsa-miR-1295b-5p
- hsa-miR-1303
- hsa-miR-1304-3p
- hsa-miR-1343-5p
- hsa-miR-1912-3p
- hsa-miR-1915-3p
- hsa-miR-192-5p
- hsa-miR-193a-5p
- hsa-miR-19b-3p
- hsa-miR-215-5p
- hsa-miR-218-1-3p
- hsa-miR-3126-5p
- hsa-miR-3150a-3p
- hsa-miR-3174
- hsa-miR-3175
- hsa-miR-320a-3p
- hsa-miR-320b
- hsa-miR-320c
- hsa-miR-320d
- hsa-miR-320e
- hsa-miR-335-5p
- hsa-miR-3612
- hsa-miR-367-5p
- hsa-miR-3976
- hsa-miR-4423-5p
- hsa-miR-4429
- hsa-miR-4446-3p
- hsa-miR-4644
- hsa-miR-4656
- hsa-miR-4667-5p
- hsa-miR-4695-5p
- hsa-miR-4700-5p
- hsa-miR-4721
- hsa-miR-4722-5p
- hsa-miR-4768-3p
- hsa-miR-4802-5p
- hsa-miR-483-5p
- hsa-miR-485-5p
- hsa-miR-500b-3p
- hsa-miR-5586-3p
- hsa-miR-6089
- hsa-miR-650
- hsa-miR-6501-5p
- hsa-miR-6515-5p
- hsa-miR-6721-5p
- hsa-miR-6758-5p
- hsa-miR-6760-3p
- hsa-miR-6761-5p
- hsa-miR-6763-5p
- hsa-miR-6764-5p
- hsa-miR-6797-5p
- hsa-miR-6825-5p
- hsa-miR-6852-5p
- hsa-miR-6856-5p
- hsa-miR-6864-5p
- hsa-miR-6873-5p
- hsa-miR-6875-5p
- hsa-miR-6882-5p
- hsa-miR-7106-5p
- hsa-miR-7107-5p
- hsa-miR-7112-5p
- hsa-miR-744-3p
- hsa-miR-759
- hsa-miR-765
- hsa-miR-7845-5p
- hsa-miR-7851-3p
- hsa-miR-8089
- hsa-miR-939-5p

microRNA set: negative regulation of receptor-mediated endocytosis involved in cholesterol transport (GO:1905601)
